Organism: Homo sapiens
Source: miEAA, NPInter mature

microRNAs (18):
- hsa-miR-197-3p
- hsa-miR-517c-3p
- hsa-miR-1208
- hsa-miR-452-3p
- hsa-miR-543
- hsa-miR-4276
- hsa-miR-30d-3p
- hsa-miR-212-3p
- hsa-miR-205-3p
- hsa-miR-181a-3p
- hsa-miR-138-2-3p
- hsa-miR-132-3p
- hsa-miR-30e-3p
- hsa-miR-181b-5p
- hsa-miR-943
- hsa-miR-1229-3p
- hsa-miR-30a-3p
- hsa-miR-4268

microRNA set: DGKI
